Organism: Homo sapiens
Source: DisGeNET, all sources
Class: Neoplastic Process

Score below 0.1, mostly text-mined (11):
AR, ERBB2, PLIN2, BCL2, CDH1, CGA, ESR1, LMNA, PGR, PIP, UPK2

Disease: Apocrine Carcinoma
UMLS: C1706827
